# lamellar ichthyosis

Organism: Homo sapiens
Source: GenCC gene-disease validity submissions

Genes (10):
- ABCA12 (ATP binding cassette subfamily A member 12): supportive (autosomal recessive, Orphanet) PMID:20301593 PMID:22739337
- ALOX12B (arachidonate 12-lipoxygenase, 12R type): supportive (autosomal recessive, Orphanet) PMID:20301593 PMID:22739337
- ALOXE3 (arachidonate epidermal lipoxygenase 3): supportive (autosomal recessive, Orphanet) PMID:19131948 PMID:21668430
- ASPRV1 (aspartic peptidase retroviral like 1): supportive (autosomal dominant, Orphanet) PMID:32516568
- CYP4F22 (cytochrome P450 family 4 subfamily F member 22): supportive (autosomal recessive, Orphanet) PMID:20301593 PMID:22739337
- LIPN (lipase family member N): supportive (autosomal recessive, Orphanet) PMID:21439540
- NIPAL4 (NIPA like domain containing 4): supportive (autosomal recessive, Orphanet) PMID:20301593 PMID:22739337
- SDR9C7 (short chain dehydrogenase/reductase family 9C member 7): supportive (autosomal recessive, Orphanet) PMID:28369735 PMID:28906551
- SULT2B1 (sulfotransferase family 2B member 1): supportive (autosomal recessive, Orphanet) PMID:28575648
- TGM1 (transglutaminase 1): supportive (autosomal recessive, Orphanet) PMID:20301593 PMID:22739337

Identifier: MONDO:0017778
